# alprazolam

Organism: Homo sapiens
Source: DSigDB
Evidence: PubChem bioassay activity

Targets (4):
- NR3C1 (nuclear receptor subfamily 3 group C member 1): Potency 6.007 uM
- ESR1 (estrogen receptor 1): Ratio Potency (uM) 6.00704 uM; ER Potency (uM) 10.1922 uM; Potency 11.8832 uM; Potency 21.3138 uM
- AR (androgen receptor): Ratio Potency (uM) 4.25266 uM
- HPGD (15-hydroxyprostaglandin dehydrogenase): Potency 15.8489 uM
